Cyriopagopus schioedtei: curated Gene Ontology annotations
Source: UniProt-GOA
Evidence codes: EXP inferred from experiment

extracellular region (cellular component, GO:0005576)
- A0A4V8GZX0 (Mu-theraphotoxin-Os1a): located in, EXP PMID:30784059
